microRNA set: RP11-977G19.5
Species: Homo sapiens
Database: miEAA, NPInter mature

microRNAs (3):
- hsa-miR-106a-3p
- hsa-miR-329-3p
- hsa-miR-670-5p
